Disease: anencephaly
Species: Rattus norvegicus
Database: Rat Genome Database disease ontology annotations
Description: A congenital nervous system abnormality characterized by failure of the anterior neuropore to close resulting in partial or complete absence of the cranial vault accompanied by absence of overlying tissues, including the brain and cerebral hemispheres, skull and scalp.
Identifier: DOID:0060668
Synonyms: anencephalia; anencephalias; anencephalus; ANPH; aprosencephalies; Aprosencephaly
Parent terms: is a neural tube defect; is a congenital nervous system abnormality; is a Abnormalities, Severe Teratoid
Child terms with annotated genes: hydranencephaly (4); Folate-Sensitive Neural Tube Defects (4); Anencephaly 2 (1); Anencephaly 1 (1)
Evidence codes: ISO sequence orthology; ISS sequence or structural similarity

Genes annotated directly (8):
- Alx1 (ALX homeobox 1): ISO PMID:8673125
- Cc2d2a (coiled-coil and C2 domain containing 2A): ISO from ClinVar PMID:25741868
- Cecr2 (CECR2, histone acetyl-lysine reader): ISS from MouseDO
- Efna5 (ephrin A5): ISS from MouseDO
- Lmo4 (LIM domain only 4): ISS from MouseDO
- Mtrr (5-methyltetrahydrofolate-homocysteine methyltransferase reductase): susceptibility, ISO PMID:26045171
- Rpgrip1l (Rpgrip1-like): ISO PMID:17558409
- Trim36 (tripartite motif-containing 36): ISO from CTD; ISO from ClinVar

Further genes annotated to more specific terms (8):
Flvcr2, Mtr, Cep55, Nde1, Nuak2, Wdr81, Mthfr, Mthfd1
